Organism: Homo sapiens
Source: DisGeNET, all sources
Class: Mental or Behavioral Dysfunction

Score below 0.1, mostly text-mined (9):
KRT7, TAL1, SCLY, AKR1C4, DBH, HSD3B2, IL1B, SLC6A4, SULT2A1

Disease: Paranoid ideation
UMLS: C0747249
